Organism: Mus musculus
Source: Gene Ontology annotations
Aspect: biological process
Evidence codes: IEA electronic annotation; IGI genetic interaction; ISO sequence orthology

Genes annotated directly (3):
- Stk3 (serine/threonine kinase 3): acts upstream of or within, IGI with Stk4 PMID:24595170 | involved in, IEA
- Stk4 (serine/threonine kinase 4): acts upstream of or within, IGI with Stk3 PMID:24595170 | involved in, IEA
- Gcm1 (glial cells missing homolog 1): involved in, IEA; ISO

Further genes annotated to more specific terms (1):
- Snai1 (snail family zinc finger 1)

GO term: regulation of cell differentiation involved in embryonic placenta development
Any process that modulates the rate, frequency or extent of cell differentiation that contributes to the progression of the placenta over time, from its initial condition to its mature state.
Identifier: GO:0060800
Parent terms: is a regulation of cell differentiation; is a regulation of reproductive process
Regulates: regulates cell differentiation involved in embryonic placenta development
Child terms with annotated genes: negative regulation of cell differentiation involved in embryonic placenta development (1)
